ASXL1-24218140-BMDM-MOUSE
Mus musculus (genes given as human orthologs), Harmonizome dataset ChEA Transcription Factor Binding Site Profiles

Study: PMID:24218140
Set type: transcription factor binding site profile
Association: gene-transcription factor binding site profile associations from low-throughput or high-throughput transcription factor functional studies
Measurement: association by data aggregation

Genes (706):
ARK2N ARMH3 B3GAT3 BAG6 BBIP1 BBS10 BEST1 BHLHE41 BIVM BLNK BLTP2 BNIP3 BRD10 BRD7 BSCL2 BTAF1 BTG1 BTG2 BTRC BZW1 C17orf75 C18orf32 C2orf69 C2orf76 C9orf40
C9orf78 CAB39 CACFD1 CALHM2 CALR CAND1 CAPN1 CAPZA1 CASP8 CATSPERZ CBLN3 CCDC106 CCDC15 CCDC86 CCDC88B CCDC93 CCL3 CCNT2 CCT6B CD247 CD53 CDADC1 CDC37L1 CDCA2 CDCA5
CDH11 CDK15 CDK18 CDV3 CEP290 CEP55 CEP63 CEP76 CEPT1 CFL1 CFLAR CHD1 CHD9 CHMP1B CHMP7 CHUK CIAO2B CIAPIN1 CIZ1 CLASP1 CLCN4 CLIC1 CLK1 CLMP CMTM3
CNNM2 CNNM3 CNOT1 CNOT11 CNOT2 CNOT3 COA5 COPB2 COPS5 COQ4 COQ9 COX15 CPEB3 CPNE2 CPSF6 CPSF7 CRLF3 CRYL1 CSDE1 CSF2RA CSNK1A1 CSNK2B CSPP1 CSTF2 CTDP1
CTDSP2 CTSB CTSH CUEDC2 CUTC CXCR4 CXCR5 CXXC1 CYB561D1 CYB5R1 CYB5R4 DAND5 DARS1 DBR1 DCAF1 DCLRE1A DDAH2 DDB1 DDX31 DDX39B DDX59 DDX6 DHPS DHRS11 DIPK2A
DLEU2 DLGAP2 DNAI7 DNAJC13 DNAJC4 DNASE2 DOLK DPAGT1 DPH5 DPM2 DPYSL2 DRAM2 DSTYK DUSP5 DUSP6 DUSP7 DXO DYNC1LI2 DYNC2I2 DYRK2 DYRK3 EEA1 EEF1A1 EEF1AKMT1 EEF1G
EEIG2 EHBP1L1 EHMT2 EIF3A EIF5B ELK4 EML3 EPG5 EPN1 ERAL1 ERGIC2 ERLIN1 ERMP1 ERVW-4 ESRRA EVI2B EXTL2 EXTL3 EYA1 FAABTP FADS3 FAM168B FAM204A FAM78A FARSA
FAU FBXL15 FBXO38 FBXW4 FDFT1 FECH FEN1 FERMT3 FHIP2A FIBP FIZ1 FKBP2 FLI1 FLOT1 FMNL2 FNBP1 FNDC8 FOXRED1 FRAT1 FTH1 FUT2 FZD7 GADD45GIP1 GALNT4 GGNBP2
GLE1 GLIPR1 GLS GMPR2 GNAI3 GNAQ GNG3 GNS GOT1 GOT2 GPAM GPANK1 GPR137 GPSM3 GRAMD1B GRPEL2 GSTO1 GTF2H4 GTF3C4 HDIP1 HEATR6 HIBCH HIF1AN HINFP HIPK1
HLA-A HLA-DMA HLA-DOB HMBOX1 HMGA2 HMGXB3 HNRNPUL2 HOOK2 HPS6 HSPA8 HSPD1 HSPE1 HYLS1 HYOU1 IBTK IER2 IER3 IER3IP1 IER5 IFT46 IKBKE IL10RA IMP4 INCENP INSIG2
INTS6 INTS9 ISOC2 ITFG1 JAK2 JUNB KANSL3 KAT5 KATNB1 KAZALD1 KCTD18 KCTD9 KDSR KHNYN KIF11 KIF21B KLF9 KLHL12 KLHL42 KMT2A KMT5C KPNA3 KRT3 LACTB2 LAMTOR5
LATS2 LDB1 LDLRAD4 LEMD3 LENG8 LENG9 LEPR LIG3 LIPA LMAN2 LRIF1 LRIG2 LSM2 LST1 LTBP3 LYL1 LYPLA1 LYZ MAGI3 MAIP1 MALAT1 MALT1 MAN1A2 MAN2B1 MAP3K11
MARK2 MATCAP2 MBD2 MDC1 MDM2 MDM4 MED21 MEX3C MFSD6 MITD1 MMS19 MN1 MOB4 MON2 MORF4L1 MPEG1 MPHOSPH8 MPPE1 MRM1 MRPL16 MRPL30 MRPL42 MRPL49 MRPL57 MRPS35
MS4A7 MSANTD2 MSH5 MSL2 MSRA MT-TL1 MTA2 MTMR11 MTMR9 MUS81 MXI1 MYADM MYO18A NAA40 NAB1 NABP1 NAE1 NAIF1 NARS1 NCAPD3 NCOA2 NEAT1 NEDD4 NELFE NEU1
NEURL3 NF1 NFATC1 NFKB2 NFKBIL1 NFRKB NHLRC2 NIF3L1 NLK NLN NLRX1 NMNAT3 NMRK1 NOTCH2 NOTCH4 NRAS NRM NT5C2 NTMT1 NUAK2 NUCKS1 NUDT21 NUDT22 NUDT4 NUP107
NUP188 NUP214 NXF1 ODF2 OGA OGFOD1 ORMDL1 OSBP OSBPL8 OSTF1 OTUB1 PABIR1 PACS1 PAFAH1B2 PARP3 PARP4 PATL1 PBX2 PCNX3 PCSK7 PDCD4 PGAM1 PHF12 PHIP PHKB
PHTF1 PIAS2 PIGS PIP5K1B PLEKHB2 PLSCR1 PLXNC1 PMP22 PMS1 POC1B POGLUT2 POLDIP2 POMT1 PPFIBP1 PPIL3 PPM1H PPP1R12A PPP1R12C PPP2R5B PPP6R1 PPT2 PRB2 PRB4 PRDX2 PRDX5
PRKG1 PRPF31 PRPF38B PRRC2A PRRT1 PSMB5 PSMB8 PSME3IP1 PSMG2 PSPC1 PTAR1 PTEN PTGES2 PTK2B PTPA PTPN18 PTPN2 PUM3 RAB11FIP2 RAB1B RAB3IL1 RAB7B RAD23A RAD51 RAD54L2
RALB RANBP6 RAP1B RASA2 RASSF3 RASSF5 RB1CC1 RBFA RBL2 RBM15 RCN1 RDH10 RDH13 RDH16 RELA RELCH RESF1 REXO4 RFX3 RNASEH2B RNF149 RNF214 RNF5 RNF7 RNLS
RNPC3 ROM1 RPL23A RPL28 RPL29 RPL31 RPL7 RPL7A RPS25 RPS5 RPS9 RRP9 RSBN1 RSPRY1 RTN3 RUMY1 S1PR1 SAC3D1 SACS SAP18 SART1 SATB2 SCAMP5 SCARNA17 SCARNA2
SCYL1 SDF2 SDHAF2 SEH1L SEMA4C SERPIND1 SET SETDB2 SF1 SF3B1 SFR1 SGK3 SGMS1 SH3PXD2A SHOC2 SHTN1 SIAH1 SIDT2 SINHCAF SIPA1 SKA3 SKIC2 SLC15A3 SLC16A1 SLC17A5
SLC25A25 SLC25A28 SLC26A2 SLC30A7 SLC35E3 SLC35F5 SLC37A2 SLC39A10 SLC3A2 SLC66A2 SLC67A2 SLC71A1 SMAD4 SMAD7 SMARCA2 SMNDC1 SNAI1 SNHG5 SNHG6 SNORD42A SNORD42B SNORD4A SNORD87 SNRPE SNX14
SNX15 SNX20 SPRYD7 SPTAN1 SRGAP2 SRPRA ST6GALNAC6 ST7 STAG1 STAMBPL1 STIP1 STK17B STKLD1 STN1 STRIP1 STT3A STXBP3 SUFU SUMO1 SUPT6H SURF4 SUZ12 SYVN1 TADA2A TAF13
TAF6 TBC1D13 TBC1D15 TBC1D8 TBK1 TBXT TCEA1 TCF4 TCF7L2 TEFM TENT4B TENT5A TEX264 TEX30 TGFBRAP1 THAP2 TINF2 TJP2 TKFC TLE4 TM9SF3 TMBIM4 TMEM131 TMEM132A TMEM150B
TMEM179B TMEM183A TMEM223 TMEM237 TMEM258 TMEM70 TMEM97 TMTC3 TNFAIP1 TNFRSF11A TNKS2 TNPO2 TOPBP1 TOR1A TOR1B TPP2 TRAM2 TRAPPC4 TRIM28 TRIM33 TRIM39 TRIM8 TRIR TRMT112 TRUB2
TSC1 TSGA10 TSN TTC9C TTF1 TUBB TUBB6 TXNDC9 TXNL1 TXNL4A TYW5 U2AF2 UBA5 UBASH3B UBE2N UBE2S UBE2W UBE4A UBTD1 UBXN1 UBXN4 UHRF2 UNC50 USB1 USP15
USP20 UTP6 UXS1 VARS1 VARS2 VAV3 VCPIP1 VEGFB VMA12 VMA22 VPS26B VPS37C VPS4B VPS51 VTI1A WBP1 WDFY2 WDR47 WDR5 WDR74 WDR77 WDR82 WHR1 WSB1 ZBTB12
ZBTB38 ZBTB44 ZCCHC2 ZDHHC12 ZDHHC17 ZDHHC6 ZFAND5 ZFC3H1 ZFP91 ZFPL1 ZFYVE27 ZMYM2 ZNF207 ZNF274 ZNF281 ZNF319 ZNF324 ZNF395 ZNF451 ZNF518A ZNF524 ZNF580 ZNF606 ZNF628 ZNF784
ZNF787 ZNF8 ZNF830 ZNF865 ZNG1A ZNHIT2
